BIOCARTA_PAR1_PATHWAY
Rattus norvegicus, MSigDB C2, Enrichment Map gene sets

Note: members projected from human orthologs

Genes (16):
Prkca, Ptk2b, Gnaq, Rhoa, Gna13, Ppp1r12b, Pik3cg, F2r, Pik3r1, Plcb1, Arhgef1, Prkcb, Map3k7, Adcy1, Gna12, F2
